Organism: Saccharomyces cerevisiae S288C
Source: Alliance of Genome Resources disease annotations
Evidence codes: IEA electronic annotation

Associated genes (1):
- RAV1 (Rav1p): implicated via orthology, IEA based on DMXL2 (Hsa)

Disease: autosomal dominant nonsyndromic deafness 71
An autosomal dominant nonsyndromic deafness that has material basis in heterozygous mutation in the DMXL2 gene on chromosome 15q21.
Identifier: DOID:0080267
Synonyms: autosomal dominant deafness 71; DFNA71; HEARING LOSS, AUTOSOMAL DOMINANT 71
Parent terms: is a autosomal dominant nonsyndromic deafness
